Bopindolol Action Pathway
Homo sapiens, SMPDB, Enrichment Map gene sets

Identifier: SMP0000657

Genes (47):
- FXYD2 (FXYD domain containing ion transport regulator 2)
- KCNH2 (potassium voltage-gated channel subfamily H member 2)
- CACNA1G (calcium voltage-gated channel subunit alpha1 G)
- SNTA1 (syntrophin alpha 1)
- ATP1B2 (ATPase Na+/K+ transporting subunit beta 2)
- KCNK1 (potassium two pore domain channel subfamily K member 1)
- ATP1B3 (ATPase Na+/K+ transporting subunit beta 3)
- ATP1A1 (ATPase Na+/K+ transporting subunit alpha 1)
- KCNJ11 (potassium inwardly rectifying channel subfamily J member 11)
- ALG10B (ALG10 alpha-1,2-glucosyltransferase B)
- ATP1B4 (ATPase Na+/K+ transporting family member beta 4)
- KCNJ3 (potassium inwardly rectifying channel subfamily J member 3)
- CACNA1C (calcium voltage-gated channel subunit alpha1 C)
- ATP1A4 (ATPase Na+/K+ transporting subunit alpha 4)
- SNTB2 (syntrophin beta 2)
- CHRM2 (cholinergic receptor muscarinic 2)
- TPM2 (tropomyosin 2)
- HCN4 (hyperpolarization activated cyclic nucleotide gated potassium channel 4)
- KCNJ8 (potassium inwardly rectifying channel subfamily J member 8)
- ATP2A2 (ATPase sarcoplasmic/endoplasmic reticulum Ca2+ transporting 2)
- PRKAR1A (protein kinase cAMP-dependent type I regulatory subunit alpha)
- PLN (phospholamban)
- ABCC8 (ATP binding cassette subfamily C member 8)
- SCN5A (sodium voltage-gated channel alpha subunit 5)
- KCNE1 (potassium voltage-gated channel subfamily E regulatory subunit 1)
- KCNJ5 (potassium inwardly rectifying channel subfamily J member 5)
- KCND3 (potassium voltage-gated channel subfamily D member 3)
- RYR2 (ryanodine receptor 2)
- CACNA1H (calcium voltage-gated channel subunit alpha1 H)
- DLG1 (discs large MAGUK scaffold protein 1)
- ATP1A3 (ATPase Na+/K+ transporting subunit alpha 3)
- KCNE2 (potassium voltage-gated channel subfamily E regulatory subunit 2)
- ADRB1 (adrenoceptor beta 1)
- TPM1 (tropomyosin 1)
- ATP1B1 (ATPase Na+/K+ transporting subunit beta 1)
- KCNJ2 (potassium inwardly rectifying channel subfamily J member 2)
- KCNA5 (potassium voltage-gated channel subfamily A member 5)
- PRKACA (protein kinase cAMP-activated catalytic subunit alpha)
- SNTB1 (syntrophin beta 1)
- KCNQ1 (potassium voltage-gated channel subfamily Q member 1)
- KCNJ4 (potassium inwardly rectifying channel subfamily J member 4)
- SLC8A1 (solute carrier family 8 member A1)
- ABCC9 (ATP binding cassette subfamily C member 9)
- CACNB1 (calcium voltage-gated channel auxiliary subunit beta 1)
- ATP1A2 (ATPase Na+/K+ transporting subunit alpha 2)
- CACNA2D2 (calcium voltage-gated channel auxiliary subunit alpha2delta 2)
- KCNIP2 (potassium voltage-gated channel interacting protein 2)
